Organism: Methylotuvimicrobium buryatense 5GB1
Source: iModulonDB, dataset modulome
Method: independent component analysis of an RNA expression compendium
Expression variance explained: 1.25%

Member genes:
- EQU24_RS05090: hypothetical protein
- EQU24_RS05635
- EQU24_RS07375
- EQU24_RS07995: IS3 family transposase [Replication, recombination and repair]
- EQU24_RS08855: hypothetical protein [Function unknown]
- EQU24_RS10780
- EQU24_RS12815: cytosolic protein [Function unknown]
- EQU24_RS15125
- EQU24_RS17665: IS4 family transposase [Replication, recombination and repair]
- EQU24_RS18555
- EQU24_RS18860
- EQU24_RS20610: ISAs1 family transposase [Replication, recombination and repair]

iModulon: 24 iModulon
Category: Uncharacterized
